GO term: N-acetyl-gamma-glutamyl-phosphate reductase (NADP+) activity
Species: Aspergillus nidulans FGSC A4
Database: Gene Ontology annotations
Description: Catalysis of the reaction: N-acetyl-L-glutamate 5-semialdehyde + NADP+ + phosphate = N-acetyl-5-glutamyl phosphate + NADPH + H+.
Identifier: GO:0003942
Parent terms: is a oxidoreductase activity, acting on the aldehyde or oxo group of donors, NAD or NADP as acceptor
Aspect: molecular function
Evidence codes: IBA biological aspect of ancestor; IEA electronic annotation

Genes annotated directly (1):
- argEF (bifunctional acetylglutamate kinase/N-acetyl-gamma-glutamyl-phosphate reductase): enables, IBA; IEA
